Deaminases (DEAM)
Drosophila melanogaster, FlyBase gene groups

Identifier: FBgg0001636
Parent terms: subgroup of Carbon-nitrogen hydrolases (non-peptidase) (CNHNP)
Child terms with annotated genes: Cytidine deaminases (CYDA) (3); Unclassified deaminases (DEA-U) (5); Adenosine deaminases (ADA) (9)

Cytidine deaminases (CYDA) (3):
CG8353, CG8349, CG8360

Unclassified deaminases (DEA-U) (5):
AMPdeam CG6951 DhpD Oscillin UK114

Adenosine deaminases (ADA) (9):
Adgf-A Ada CG5292 Adgf-A2 Adgf-B Adgf-D Adar Adat1 Adgf-C
